# ovariole

Organism: Homo sapiens
Source: Harmonizome dataset TISSUES Text-mining Tissue Protein Expression Evidence Scores
Set type: tissue
Association: protein-tissue associations from automated text-mining of biomedical literature
Measurement: association by text-mining

One of the tubes of which the ovaries of most insects are composed; Each of the two ovaries consists of a number of ovarioles. The ovarioles converge upon the two oviducts, and the oviducts unite to form a common oviduct down which the ripe eggs are discharged. Each ovariole consists of a germarium and a series of ovarial follicles. (BRENDA Tissue and Enzyme Source Ontology, BTO_0004241)

Genes (72):
- BICD1 (BICD cargo adaptor 1)
- MAEL (maelstrom spermatogenic transposon silencer)
- OTUB1 (OTU deubiquitinase, ubiquitin aldehyde binding 1)
- CCNJ (cyclin J)
- ZDHHC21 (zDHHC palmitoyltransferase 21)
- METTL3 (methyltransferase 3, N6-adenosine-methyltransferase complex catalytic subunit)
- MRC1 (mannose receptor C-type 1)
- DNAH9 (dynein axonemal heavy chain 9)
- BMP6 (bone morphogenetic protein 6)
- PIWIL1 (piwi like RNA-mediated gene silencing 1)
- KLHL2 (kelch like family member 2)
- STAM (signal transducing adaptor molecule)
- ULK1 (unc-51 like autophagy activating kinase 1)
- NOTCH1 (notch receptor 1)
- DENR (density regulated re-initiation and release factor)
- DNAH12 (dynein axonemal heavy chain 12)
- DNAH14 (dynein axonemal heavy chain 14)
- RBX1 (ring-box 1)
- REV1 (REV1 DNA directed polymerase)
- ATG7 (autophagy related 7)
- DNAH5 (dynein axonemal heavy chain 5)
- PERP (p53 apoptosis effector related to PMP22)
- HSD17B10 (hydroxysteroid 17-beta dehydrogenase 10)
- ATP5PF (ATP synthase peripheral stalk subunit F6)
- PARVA (parvin alpha)
- COIL (coilin)
- DYNC1H1 (dynein cytoplasmic 1 heavy chain 1)
- CHEK2 (checkpoint kinase 2)
- HSPB8 (heat shock protein family B (small) member 8)
- IFITM2 (interferon induced transmembrane protein 2)
- BUB1B (BUB1 mitotic checkpoint serine/threonine kinase B)
- KDM1A (lysine demethylase 1A)
- CUL1 (cullin 1)
- LDLR (low density lipoprotein receptor)
- MAP4 (microtubule associated protein 4)
- SULT1E1 (sulfotransferase family 1E member 1)
- MGAM (maltase-glucoamylase)
- CDK1 (cyclin dependent kinase 1)
- HTN3 (histatin 3)
- APCS (amyloid P component, serum)
- DCTN1 (dynactin subunit 1)
- BMP2 (bone morphogenetic protein 2)
- SKP1 (S-phase kinase associated protein 1)
- LDB3 (LIM domain binding 3)
- C1R (complement C1r)
- BBS2 (Bardet-Biedl syndrome 2)
- UBE2S (ubiquitin conjugating enzyme E2 S)
- DYRK1A (dual specificity tyrosine phosphorylation regulated kinase 1A)
- TPI1 (triosephosphate isomerase 1)
- SMARCA2 (SWI/SNF related BAF chromatin remodeling complex subunit ATPase 2)
- UBE2K (ubiquitin conjugating enzyme E2 K)
- SFTPB (surfactant protein B)
- FBP1 (fructose-bisphosphatase 1)
- MAP2 (microtubule associated protein 2)
- SMO (smoothened, frizzled class receptor)
- MAPT (microtubule associated protein tau)
- JAK2 (Janus kinase 2)
- INS (insulin)
- STX1A (syntaxin 1A)
- EIF4E (eukaryotic translation initiation factor 4E)
- PRRC2A (proline rich coiled-coil 2A)
- SLC18A2 (solute carrier family 18 member A2)
- INSR (insulin receptor)
- LGALS4 (galectin 4)
- GLB1 (galactosidase beta 1)
- TUBA1A (tubulin alpha 1a)
- SPARC (secreted protein acidic and cysteine rich)
- PRKN (parkin RBR E3 ubiquitin protein ligase)
- PTCH1 (patched 1)
- DNM2 (dynamin 2)
- PTPN3 (protein tyrosine phosphatase non-receptor type 3)
- HSPD1 (heat shock protein family D (Hsp60) member 1)
